Organism: Homo sapiens
Source: Enrichr library Rummagene signatures
Set type: gene sets mined from supplementary tables of open-access papers
Resource: https://rummagene.com/

Labelled down (16):
NHP2, VCAM1, NOLC1, PSMD12, AK5, EIF2S3B, CDC42, PLCB1, PFN2, ATP6V1B2, PRKAR1A, AGPS, FKBP1B, CDK5R1, EIF2S3, ARHGEF9

Gene list: PMC7674452-41598 2020 76891 MOESM1 ESM.xlsx-Enrichment Down-Reg genes-Unnamed 29
Study: PMC7674452
